# GO0040037 negative regulation of fibroblast growth factor receptor signaling pathway

Organism: Homo sapiens
Source: miEAA, miRWalk GO mature

microRNAs (29):
- hsa-miR-18a-5p
- hsa-miR-19a-3p
- hsa-miR-148a-3p
- hsa-miR-21-5p
- hsa-miR-193b-3p
- hsa-miR-20a-5p
- hsa-miR-186-5p
- hsa-miR-181a-5p
- hsa-miR-1-3p
- hsa-miR-516a-5p
- hsa-miR-17-5p
- hsa-miR-16-5p
- hsa-let-7b-5p
- hsa-miR-132-3p
- hsa-miR-516a-3p
- hsa-miR-335-5p
- hsa-miR-30a-3p
- hsa-miR-155-5p
- hsa-miR-92a-3p
- hsa-let-7d-5p
- hsa-miR-98-5p
- hsa-miR-29c-3p
- hsa-let-7a-5p
- hsa-miR-27a-3p
- hsa-miR-30a-5p
- hsa-miR-124-3p
- hsa-miR-324-3p
- hsa-miR-26b-5p
- hsa-miR-3615
